Organism: Homo sapiens
Source: DISEASES (Jensen lab), knowledge channel; confidence from 1 to 5

Genes annotated directly: confidence 4, UniProtKB-KW (5):
FGFR1 CDON PLCH1 STAG2 CNOT1

Genes annotated directly: confidence 5, MedlinePlus | confidence 4, UniProtKB-KW (6):
PTCH1, TGIF1, ZIC2, GLI2, SIX3, SHH

Genes annotated directly: confidence 5, MedlinePlus (5):
CRIPTO, DISP1, FGF8, FOXH1, NODAL

Term: ICD10:Q04
